Curated Gene Ontology annotations of one organism
Evidence codes: ISS sequence or structural similarity

host cell cytoplasm (cellular component, GO:0030430)
- Q66479 (Genome polyprotein): located in, ISS

host cell nucleus (cellular component, GO:0042025)
- Q66479: located in, ISS

positive stranded viral RNA replication (biological process, GO:0039690)
- Q66479: involved in, ISS

symbiont-mediated activation of host autophagy (biological process, GO:0039520)
- Q66479: involved in, ISS

symbiont-mediated suppression of host mRNA export from nucleus (biological process, GO:0039522)
- Q66479: involved in, ISS

symbiont-mediated suppression of host translation initiation (biological process, GO:0039606)
- Q66479: involved in, ISS

ribonucleoside triphosphate phosphatase activity (molecular function, GO:0017111)
- Q66479: enables, ISS

Organism: Human enterovirus 71 (strain 7423/MS/87)
